SLBP K562
Homo sapiens, ENCODE eCLIP, as collected in the RBP Gene Set Collection v1.0

Content: genes whose RNA carries reproducible eCLIP peaks of the protein in the named cell line

Bound RNAs (61):
C12orf57 CEP295 FPGS GMPR H1-2 H1-4 H2AC11 H2AC12 H2AC13 H2AC15 H2AC16 H2AC17 H2AC18 H2AC20 H2AC25 H2AC4 H2AC6 H2AC7 H2AC8 H2AX H2BC11 H2BC13 H2BC15 H2BC17 H2BC18
H2BC19P H2BC20P H2BC21 H2BC26 H2BC4 H2BC5 H2BC7 H2BC8 H2BC9 H3C1 H3C10 H3C12 H3C13 H3C14 H3C2 H3C4 H3C7 H4C1 H4C11 H4C2 H4C3 H4C5 H4C8 H4C9 HSPA9
LINC02980 MALAT1 RNU7-1 RPL17 RPL17-C18orf32 RSL1D1 SCARNA9 SNORD58B SNORD63 USP48 ZNF24
